Organism: Homo sapiens
Source: miEAA, miRPathDB GO Biological process mature

microRNAs (8):
hsa-miR-200a-3p, hsa-miR-410-3p, hsa-miR-27b-3p, hsa-miR-9-5p, hsa-miR-30a-3p, hsa-miR-144-3p, hsa-miR-181a-5p, hsa-miR-9-3p

microRNA set: negative regulation of stem cell differentiation
